microRNA set: TRIP6
Species: Homo sapiens
Database: miEAA, NPInter precursor

microRNAs (2):
hsa-mir-107 hsa-mir-122
